# citrate transmembrane transporter activity (GO:0015137)

Organism: Mus musculus
Source: miEAA, GO Annotations indirect mature

microRNAs (3):
- mmu-miR-24-3p
- mmu-miR-425-5p
- mmu-miR-362-5p
